# glucokinase activity

Organism: Xenopus tropicalis
Source: Gene Ontology annotations
Aspect: molecular function
Evidence codes: IBA biological aspect of ancestor; IEA electronic annotation

Catalysis of the reaction: ATP + D-glucose = ADP + D-glucose-6-phosphate.

Genes annotated directly (1):
- gck (glucokinase (hexokinase 4)): enables, IEA; IBA

Genes annotated directly: enables, IBA (5):
- LOC100492955 (hexokinase-2)
- hk1 (hexokinase 1)
- LOC100493823
- hkdc1 (hexokinase domain containing 1)
- hk3 (hexokinase 3)

Identifier: GO:0004340
Parent terms: is a hexokinase activity
